Organism: Homo sapiens
Source: DisGeNET, all sources
Class: Disease or Syndrome

Score below 0.1, mostly text-mined (11):
- CASP8 (caspase 8)
- NLRP3 (NLR family pyrin domain containing 3)
- CASP1 (caspase 1)
- GABPA (GA binding protein transcription factor subunit alpha)
- IL1B (interleukin 1 beta)
- NFE2L2 (NFE2 like bZIP transcription factor 2)
- MAPK8 (mitogen-activated protein kinase 8)
- TLR4 (toll like receptor 4)
- NLRP1 (NLR family pyrin domain containing 1)
- PDCD4 (programmed cell death 4)
- MIR21 (microRNA 21)

Disease: Acute glaucoma
UMLS: C0281773
